Organism: Homo sapiens
Source: Harmonizome dataset DisGeNET Gene-Disease Associations
Set type: disease
Association: gene-disease associations curated from genetic association studies
Measurement: genetic association by data aggregation from genome-wide association and other genetic association studies

Genes (16):
- ADAMTS13 (ADAM metallopeptidase with thrombospondin type 1 motif 13)
- CFHR3 (complement factor H related 3)
- CRISP2 (cysteine rich secretory protein 2)
- HLA-DQB1 (major histocompatibility complex, class II, DQ beta 1)
- HLA-DRB1 (major histocompatibility complex, class II, DR beta 1)
- PLG (plasminogen)
- PRSS55 (serine protease 55)
- S100B (S100 calcium binding protein B)
- SERPINE1 (serpin family E member 1)
- SH3BP4 (SH3 domain binding protein 4)
- SPZ1 (spermatogenic leucine zipper 1)
- THBS1 (thrombospondin 1)
- THBS2 (thrombospondin 2)
- TNNI3 (troponin I3, cardiac type)
- VWF (von Willebrand factor)
- ZFP36 (ZFP36 zinc finger CCCH-type)

Set: Thrombotic Thrombocytopenic Purpura, Acquired
Link: https://www.disgenet.org/browser/0/1/0/C2584778
